Organism: Sus scrofa
Source: Gene Ontology annotations
Aspect: molecular function
Evidence codes: IBA biological aspect of ancestor; IEA electronic annotation

Genes annotated directly (1):
- ALOX5: enables, IEA; IBA

GO term: arachidonate 5-lipoxygenase activity
Catalysis of the reaction: (5Z,8Z,11Z,14Z)-eicosatetraenoate + O2 = H2O + leukotriene A4.
Identifier: GO:0004051
Parent terms: is a oxidoreductase activity, acting on single donors with incorporation of molecular oxygen, incorporation of two atoms of oxygen
